# hsa-miR-4724-3p

Organism: Homo sapiens
Source: Harmonizome dataset TargetScan Predicted Conserved microRNA Targets
Set type: microRNA
Association: target gene-microRNA associations predicted using conserved miRNA seed sequences
Measurement: association by computational motif search

Genes (199):
SIAH1, STK38L, PJA2, CERS3, RMDN2, CBL, CDC16, TMEM65, PTPRC, KANK2, ARHGAP36, PRR9, PRUNE1, SERAC1, STAT1, FZD5, PTPRT, PDE10A, SP8, GNB1, DACT1, FAT4, ZNF322, PHF24, ARHGEF26,
CDC25A, SAMD9L, FZD7, SLC71A2, GNA13, KLF12, TENM4, ADARB2, MYSM1, YES1, BCAR3, GJA1, BAZ2B, RAPH1, SNRPA, DLD, UNKL, USP15, CALCR, CDC14B, CUX2, WWC1, RHOQ, PXYLP1, ARMC1,
ARHGEF7, GAREM1, ANGPT2, SH2B3, PRP4K, RNGTT, STAM, MED19, UBE2N, STAG2, RBM4, ZFHX3, NRF1, QTMAN, CEP350, CCDC93, ATG2B, ARID2, NUP62CL, BPTF, TM9SF4, INHBB, LPCAT2, PPP1R12C, KLF6,
RFX2, TRPM7, SMAP1, TBX4, SLTM, VTI1B, H1-0, SLITRK3, SMOC2, PTPRB, CDC42SE2, DUSP8, GSE1, ZNF710, SDK2, CAMTA1, EAF1, ZNF853, SDC2, ZNF572, NSD2, STX16, ZBTB41, SLC33A1, TM2D3,
APH1B, FNDC4, SH3GLB1, PALS1, TRERF1, TNFSF15, DACH1, PHC3, EPS15, XPO4, EGFL7, ADGRB3, UBE2E3, CPSF6, ZFX, CCN3, GABRB3, RXRA, FXR1, LRP8, VEZT, FAM13A, NR3C2, PI15, C1QTNF7,
KIF3B, SNAPC3, LRP5L, FNDC5, FAM8A1, ZRANB2, IKZF2, SERINC5, SRSF1, MAPK6, ZFAND5, ADRA2A, EFCAB14, TSHZ3, METTL8, SLITRK4, MDGA1, PURA, AP2B1, TFAP2A, RORA, PDPK1, CTDSPL2, ZC3H12C, TNRC6B,
CCER1, AGPS, ANKRD52, NOTCH2, NCOA3, PSD3, PPARGC1B, HOXD3, MGAT4A, MBNL2, UTP25, LYPD6, QKI, FZD3, MAP3K2, FBXO28, PAG1, APOLD1, PDP1, KCNN3, CCNT2, IRAG1, TASOR, PHF21A, RPS6KB1,
BRWD3, FOXN3, CXADR, ULK2, ITCH, TMEM33, MTCL2, ONECUT2, SPOCK1, ERBB4, BTRC, CELF2, FOXP1, PPM1E, TRPS1, FGF5, LARP1, HNRNPA3, TRAM2, PURB, AAK1, FMN1, PDE4D, RBM33

Link: http://www.targetscan.org/cgi-bin/targetscan/vert_70/targetscan.cgi?mirg=hsa-miR-4724-3p
